Organism: Mus musculus
Source: Mouse Genome Informatics, Mammalian Phenotype annotations of single-gene genotypes

Genes whose perturbation gives this phenotype (18):
- Afg3l2 (AFG3-like AAA ATPase 2): Afg3l2<Emv66>/Afg3l2<+> PMID:19625515
- Astn1 (astrotactin 1): Astn1<tm1Hatn>/Astn1<tm1Hatn> PMID:11861479
- Cit (citron): Cit<tm1Fdc>/Cit<tm1Fdc> PMID:11086988
- Gas1 (growth arrest specific 1): Gas1<tm1Fan>/Gas1<tm1Fan> PMID:11456442
- Grin2c (glutamate receptor, ionotropic, NMDA2C (epsilon 3)): Grin2c<tm1(Grin2b)Ulme>/Grin2c<tm1(Grin2b)Ulme> PMID:15519237
- Hgs (HGF-regulated tyrosine kinase substrate): Hgs<tn>/Hgs<tn> PMID:6024256
- Kcnj6 (potassium inwardly-rectifying channel, subfamily J, member 6): Kcnj6<tm1Stf>/Kcnj6<wv> PMID:9023358
- Mast1 (microtubule associated serine/threonine kinase 1): Mast1<em1Dak>/Mast1<+> PMID:30449657
- mea (meander tail): mea/mea PMID:2349228; mea/mea PMID:8292822
- Neurod4 (neurogenic differentiation 4): Neurod4<tm1Kag>/Neurod4<tm1Kag> PMID:11032813
- Pianp (PILR alpha associated neural protein): Pianp<tm1d(KOMP)Wtsi>/Pianp<tm1d(KOMP)Wtsi> PMID:31511635
- Rb1 (RB transcriptional corepressor 1): Rb1<tm1Tyj>/Rb1<tm2Tyj> PMID:7925270
- Rogdi (rogdi homolog): Rogdi<tm1.2Ics>/Rogdi<tm1.2Ics> PMID:38172607
- Rora (RAR-related orphan receptor alpha): Rora<tm1Mba>/Rora<tm1Mba> PMID:9520475; Rora<sg>/Rora<sg> PMID:641237
- stu (stumbler): stu/stu PMID:7225892
- Trp53 (transformation related protein 53): Trp53<tm1.1Manf>/Trp53<tm1.1Manf> PMID:24013501
- Tubb4a (tubulin, beta 4A class IVA): Tubb4a<Jit>/Tubb4a<Jit> PMID:35171680
- Wwox (WW domain-containing oxidoreductase): Wwox<em1Mald>/Wwox<em1Mald> PMID:36828035

Phenotype: thin cerebellar granule layer
reduced thickness of the innermost cortical layer of the cerebellum that contains granule cells
Identifier: MP:0006099
Synonyms: decreased cerebellar granule layer width; thin IGL; thin internal granule layer
Parent terms: is a abnormal cerebellar granule layer morphology
